Organism: Homo sapiens
Source: Gene Ontology annotations
Aspect: molecular function
Evidence codes: EXP inferred from experiment; IBA biological aspect of ancestor; IDA direct assay; IEA electronic annotation; NAS non-traceable author statement

Genes annotated directly (1):
- PSAT1 (phosphoserine aminotransferase 1): enables, NAS PMID:10637769; EXP PMID:36851825; IDA PMID:37627284; IDA (has output 2-oxoglutarate(2-); part of negative regulation of ferroptosis) PMID:40281343; 2 more

GO term: O-phospho-L-serine:2-oxoglutarate transaminase activity
Catalysis of the reaction: O-phospho-L-serine + 2-oxoglutarate = 3-phosphonooxypyruvate + L-glutamate.
Identifier: GO:0004648
Synonyms: O-phospho-L-serine:2-oxoglutarate aminotransferase activity
Parent terms: is a transaminase activity
